Gene list: Ipratropium bromide
Species: Homo sapiens
Database: Harmonizome dataset HMDB Metabolites of Enzymes
Description: The anhydrous form of the bromide salt of ipratropium. An anticholinergic drug, ipratropium bromide blocks the muscarinic cholinergic receptors in the smooth muscles of the bronchi in the lungs. This opens the bronchi, so providing relief in chronic obstructive pulmonary disease and acute asthma. (Chemical Entities of Biological Interest Ontology, CHEBI_46659)
Link: http://www.hmdb.ca/metabolites/HMDB14476
Set type: metabolite
Association: protein-metabolite associations by manual literature curation
Measurement: association by literature curation

Genes (7):
CHRM2, CYP3A4, CHRM3, CYP2D6, CHRM1, SLC22A5, SLC22A4
